Disease: retinitis pigmentosa 13
Species: Danio rerio
Database: Alliance of Genome Resources disease annotations
Description: A retinitis pigmentosa that has material basis in mutations in the PRPF8 gene on chromosome 17p13.3.
Identifier: DOID:0110403
Synonyms: PRPF8-RELATED CONDITION; PRPF8-RELATED DISORDER; RP13
Parent terms: is a autosomal dominant disease; is a retinitis pigmentosa
Evidence codes: IEA electronic annotation

Associated genes (1):
- prpf8 (pre-mRNA processing factor 8): implicated via orthology, IEA based on PRPF8 (Hsa), Prp8 (Dme), Prpf8 (Mmu), prp-8 (Cel)
